aerotaxis
Escherichia coli K-12, Gene Ontology annotations

The directed movement of a motile cell or organism in response to environmental oxygen.

Identifier: GO:0009454
Synonyms: taxis in response to atmospheric oxygen
Parent terms: is a chemotaxis; is a energy taxis
Child terms with annotated genes: positive aerotaxis (1)
Aspect: biological process
Evidence codes: IDA direct assay

Genes annotated directly (3):
- cheY (chemotaxis protein CheY): acts upstream of or within, IDA PMID:27803157
- CheA(L): acts upstream of or within, IDA PMID:27803157
- cheW (chemotaxis protein CheW): acts upstream of or within, IDA PMID:27803157

Further genes annotated to more specific terms (1):
- aer (aerotaxis receptor)
